# early endosome lumen

Organism: Rattus norvegicus
Source: Gene Ontology annotations
Aspect: cellular component
Evidence codes: IDA direct assay; ISO sequence orthology

The volume enclosed by the membrane of an early endosome.

Genes annotated directly (1):
- Pdlim4 (PDZ and LIM domain 4): located in, IDA PMID:15456832

Shown not to apply (1):
- Rab38 (RAB38, member RAS oncogene family): located in, ISO

Identifier: GO:0031905
Parent terms: is a endosome lumen; part of early endosome
